Irf4 (interferon regulatory factor 4)
Mus musculus, ChIP-Atlas target genes

Method: ChIP-seq peaks within 1 kb of the transcription start site, averaged over public experiments; at most 1,000 genes are listed

Genes ranked by mean peak score (999):
Lpxn, Zfp91, Phf11b, Slc25a45, Cnih4, Ppfibp2, Asxl1, Gtf3c6, Ankrd55, Tyw2, Qser1, Bbs12, Ldlrad4, Lgals8, Phf11a, Pithd1, Gbp7, Gpr132, Sspn, Ptk2, Asmt, Zfp830, Cct6b, Cetn4, Il2ra,
Mef2c, Ubl7, Tmem229b, Il12rb1, Hjurp, A730008H23Rik, Il21, Zbp1, Itgb1, Or12j3, Gbp3, Speer1h, Cnpy3, Wdfy4, Cdca4, Il16, Katna1, Ppp1r15b, Atp6v0a1, Rbm27, Ccr9, Slfn3, Cass4, Ifit1bl2, Ifit1,
Leng8, Dpy19l4, Washc1, Kctd12, 9930111J21Rik2, Ell3, Ubald2, Snx9, Speer1e, Tmem109, Tnfrsf1b, Ddx20, Kif2a, Tasp1, Ugt1a10, Sec11c, 9930111J21Rik1, Zfp62, Speer1a, D16Ertd472e, Nme6, Fut7, Zcwpw2, Azi2, Trim12a,
Smim14, H1f8, Gm5431, Smim3, Imp3, Stat3, Mbnl1, Spty2d1, Yeats4, H2-Q9, H2-Q7, Fhip1b, Alg9, Cep120, Atxn7l1, Sugct, Notch1, Mplkip, Hsd11b1, Filip1l, Rab43, Cltc, Oasl1, Rabgap1l, Vgll4,
Etv6, Zfp97, Slc17a8, Ccdc126, Lsp1, Eppk1, Atox1, Zfp180, Napa, Speer1m, Gm38396, Mtbp, Mrpl13, Parp11, Strip1, Cdk5rap1, H2-Q4, Ercc6l, Inip, Dapp1, Niban1, Hps6, Cndp2, Ifi204, Amz2,
Tars2, Selenow, Dennd4b, Furin, Zfp943, Zfp942, Gpr18, Ptch1, Ca13, Glt28d2, Matcap1, Ppia, Bcl2a1d, Zfp944, Zfp758, Art2b, Nup54, Tnfsf13b, Echdc3, Ube2v1, Tlr4, Tubb6, Nlrp1b, Hmga1b, Hmga1,
Zfp945, Irgm1, Nr3c1, Tmem242, Snrnp70, Rheb, Ggps1, Gm6712, Dtx3l, Ctla4, Atp5pb, Socs1, Suco, Klre1, Entpd5, Bbof1, Exoc2, Cybc1, Nup214, Usf1, Tmem184b, Ugt1a6a, H2-T24, Rap1gap2, Zc3h15,
Cyb5r4, Arid3b, Parp9, Casp8, H2-Q8, H2-Q6, Ggt7, Kif3b, Ruvbl1, Eif4e3, Tcea1, Susd6, Irgm2, Ints13, Fgfr1op2, Nfkbid, Zpbp2, Il18rap, Erp29, Atad2b, Taf5, H2-K1, Drg2, Atosa, Pla2g5,
Nme7, Blzf1, Akap7, Atmin, Mmp10, Mycn, Mrpl30, Mitd1, Tagap, Nkain3, Bfsp2, Arid4b, Tasor2, Map3k7, Zfp652, Nmi, Trip4, Runx1, Igtp, H2-L, H2-D1, Stx11, Slc45a4, Ccl3, B2m,
Tlr9, Nsmce4a, Rchy1, Pold4, Odad1, Nek8, Itpkc, Kbtbd11, Mrpl44, Clec12a, Zfp85, Man1b1, Klhdc4, Vps25, Resf1, Trim69, Ppm1m, Wdr36, Nub1, Ankrd54, Cyth1, Slc17a5, Vps54, Lrif1, Abcf2,
Spop, Tnfrsf8, Pou2af1, Rfx5, Kmt2a, Cmpk2, Pcgf5, Arsb, Chmp4b, Lsm4, H2-M3, Klhl3, Pik3r3, Brd2, Snx3, Wdr77, Dhodh, Cenpu, Cnksr3, Bpifc, Dpep2, Rgl2, Kansl3, Klhl5, Ucp2,
Rad54l2, Phkb, Itfg1, Ppp2ca, Phf14, Riok2, Vars1, D17H6S56E-5, Ap1g1, Raf1, Mrpl39, Trappc10, Nme1, Cd53, Oasl2, Rpl13, Elf1, Zfand3, Pip4p1, Clec2d, S100a3, Trim25, Ndufb1, Cpsf2, G3bp2,
Lamc1, Spx, Pex3, Adat2, Iqgap2, Ndufaf1, Stx16, Dffb, Cep104, Dusp19, Gm5165, Cdk5rap2, Pros1, Nup133, Fbxo4, Mgat1, Nceh1, Ncald, Prrg4, Siah3, Blcap, Dlk2, Bod1l, Npas4, Psmb8,
Ist1, Bcap31, Trmt112, Prdx5, Mrpl52, Napsa, Trp53rkb, B230307C23Rik, Ccdc43, Adnp, Irf5, Rps29, Cd200r1, Ints10, Med23, Gtf3c3, Vps13b, Mterf2, Utp3, Emp1, Zfp607b, Isg20, Nqo2, Zmynd8, Dhcr7,
Gbp5, Mterf4, Mettl9, Ulbp1, Tmt1a, Isy1, Zfp719, Zfp609, Bach1, Ctps2, Cdk5, Sfi1, Taco1, Tex22, Exd1, Chp1, Apba1, Rhpn2, Dcp1a, Snx13, Klhl20, Cast, Ncbp3, Zswim1, Coq10b,
Trim34a, Hivep1, Rnf138, Rfx4, Dgkg, Samd9l, Tbc1d14, Gucy2g, Tff1, St3gal2, Cfap126, Adam19, Eapp, Itgb1bp1, Cpsf3, Tmem222, Syt2, Zcchc7, Ly75, Ppp1r11, Cpsf1, Tsc1, Atp6v0d2, Mrpl1, Anapc15,
Dynlt2a2, Dynlt2a3, Mrpl12, Gbp4, Bcl2a1b, Fam227b, Dtwd1, Psmb4, Dhrs13, Mib2, Irf9, Mat2b, Ktn1, Or4e2, Pik3cd, Arhgap11a, Ranbp6, Kdm4d, Cwc15, Ctsc, Arhgap15, Mtf2, Rdm1, Trim56, Rbm34,
Irag2, Atad2, Gns, Metap1, Chordc1, Pus10, Impa2, Gm7592, Dhx30, Ncstn, Copa, Stat1, Lrig1, Wdr70, Ifi203, Cd274, Fam149b, Ecd, Tmed10, Zc3hav1, Inpp5f, Tmem33, Tcte3, Tlcd1, Birc5,
Rbm43, Bzw2, Flt3l, Slc37a2, Nsfl1c, Angptl4, Pafah2, Llgl1, Sp110, Rgcc, Zfp335, Slamf7, Dhx33, Galk2, Cops2, Rab33b, Snx30, Ccdc57, Top3b, Aspa, Susd3, Gins4, Camk2a, Dctpp1, Cyren,
Tex14, Gse1, Ghitm, Rps3a1, Vmp1, Ptrh2, Ube2j2, Ppp1cb, Nudt15, Ipo13, Eya2, Gstcd, Il7r, Il2rb, Snx12, Pgap6, Krr1, Tmem181a, Otud6b, Hnrnpa2b1, Dcaf10, Cnot8, Tatdn3, Nsl1, Tti2,
Uchl5, Ro60, Vamp4, Fam110a, Rrp12, Mrps18c, Helq, Maco1, Ippk, Ap3s2, Spata6, Ripk2, Eps15, Ksr1, Ctse, Mnd1, Atp6v1h, H4f16, Dek, Mtg1, Rfc3, Rhbdd3, Ewsr1, Nus1, Abca7,
Hmox2, Nr1h2, Ermardl2, Rpl27, Ccr5, Zfp408, Napg, Unk, Psap, Mzf1, Mterf1b, Pigm, Tcta, Rhoa, Slc39a10, Vrk1, Ap1s3, Gatm, Nf1, Oas1c, Oas1b, Ubald1, Taf15, Gabpb2, Grcc10,
Isg15, Tsen54, Ift46, Ermardl1, Xaf1, Scarb1, H2-T10, Dclk1, Ezr, Capzb, Sesn1, Pomp, Fnip1, Ndufb5, Mrpl47, Ppil3, Nif3l1, Calhm6, Kctd5, Mrps7, Gga3, Plekhm1, Tbc1d1, Ticam2, Irf2,
Mcl1, Cd37, Psph, Cct6a, Prpf38a, Orc1, Mrps15, Apcs, H2-T22, Gm6034, Ddx60, Rbbp5, Ppp4r1, Mrpl17, Nfatc2ip, Rpl22, Smg8, Caskin2, Lime1, Ndufb8, Cenatac, Garin5a, Emc10, Ypel3, Ermard,
Ptprf, Plpp6, Spata6l, Tespa1, Stx18, Kbtbd7, Utrn, Hccs, Ints12, Cbx3, Uspl1, Tmem68, Tgs1, Rnf187, Tob2, Tmem156, Ifih1, Nsmce1, Atl3, Cyp51, Ggnbp2, Ifnlr1, Ifi211, Lat2, Kat6a,
Rubcn, Mterf1a, Nat2, Gng2, Cyb561d1, Ndufs3, Kbtbd4, Nelfb, Mapk14, Mrpl2, Klc4, Zfp296, Cdiptos, Cdipt, Malt1, Isca1, Slc9a1, Plekho2, Psmc6, Manbal, Icam1, Gimap5, Cd1d1, Ccdc134, 4930579F01Rik,
Yipf2, Timm29, Sirt6, Srrm2, Ark2n, Or10aa1, Itgax, Twnk, Mrpl43, Them6, Birc6, Cstf1, Aurka, Ccser2, Btbd8, Crem, Usp3, Zfp287, Vps13d, Nuf2, Fam98a, Haspin, Milr1, Pcid2, Cul4a,
Pold3, Dcun1d5, Psmc2, Slc25a23, Acp2, Syt17, Pde4b, Vps51, Cox7a2, Slfn8, Tmem167b, Erap1, Gpr19, Cox18, Mcrs1, Dstyk, Cmtm6, Ercc1, Tnfaip3, Pik3ap1, Slc33a1, Tmx3, Hspe1, Hspd1, Slc39a13,
Tefm, Gm8439, Zfp119a, Itgb3bp, Efcab7, Mrps31, Trp53rka, Polr2a, Arl8b, Tob1, Polr1has, Polr1h, Bhlhe40, Itpripl1, Atad1, Yif1a, Tpm1, Wwp1, Cabcoco1, Cog2, Ccdc63, Xtbd1, Pon2, Ppip5k2, Eef1ece2,
Eef1akmt4, Alg3, Pkn3, Ttc4, Rcbtb1, Psmd1, Trim7, Htra2, Arsg, Cisd3, Gin1, Tmem260, Eif4e2, Fancc, Adrm1, Tcof1, Ciz1, Sphk2, Rpl18, Zfp560, Ndufa10, Mrps21, Pofut2, Zfp959, Dmap1,
Chmp7, Hars2, Hars1, Rbm25, Hnrnpm, Ankrd24, Kifc1, Opa1, Psmg3, Mmaa, Xrcc5, Khsrp, Dpysl2, Rbck1, Pnkd, Prrg2, Nosip, Ptcd1, Mysm1, Mrpl58, Cpsf4, Rps7, Dync2h1, Usp30, Gnpat,
Fsaf1, Slc25a51, Gimap8, Picalm, Rpl27a, Mavs, Calm1, Ap1ar, Cd74, Ptcd2, Mrps27, Synj2bp, S2bpcox16, Vps28, Tjp3, Elmo1, Banp, Psmd3, Ublcp1, Fkbp1a, Gpr31b, Bcl2l1, Snrnp200, 1810024B03Rik, Vps18,
Alkbh3, Wdr25, Wars1, Rab6a, Tor1aip2, Gm4861, Mfsd11, Wasf2, Trim5, Txnl4b, Dhx38, Ccdc88a, A430005L14Rik, Senp5, Prkrip1, Dus1l, Tlr2, Socs5, Timmdc1, Aamp, Sde2, Itga4, Tsfm, Tap2, Epsti1,
Tor1aip1, Spg11, C2cd5, Slbp, Eprs1, Gadd45b, Abca3, Abca17, Kcnk7, Chmp5, Bag1, Fyttd1, Cldn1, Atxn3, Tec, Myl12a, Arhgap30, Anapc5, Man2b2, Nvl, Ddx56, Dennd6a, Itih5, Cd1d2, Exosc4,
Otud7b, Foxj3, Slc3a2, Frg2f1, Kifc5b, Herc3, Nedd8, Ndufs7, Gmpr2, Rapgef3, E2f3, Hps3, Slco5a1, Lrrc59, Arih1, Ssh2, Mesd, Slc39a9, Erh, Rinl, Ulk2, Ngrn, Gtf2h2, Xrn1, Prpf4b,
Nol8, Cenpp, Mrpl20, Apobec3, Zwint, Rasal1, Itgal, Tomm5, Rps19bp1, Fmr1, Ergic3, 6430550D23Rik, H3f3a, Mettl25, Dock10, Ccdc59, Ppp2cb, Pkig, Lrp10, Trmt10c, Reep2, Kynu, Zfp11, Akr1b1, Gm12250,
Golga1, Zfp148, Got2, Elac2, Epc1, Sytl1, Treml2, Gne, Rps19, Frmd5, Dnpep, Ino80c, Gbp9, Bms1, Asph, Tbck, Aimp1, Trim30a, Srp19, Ccar1, Zdhhc6, Vti1a, Xylb, Crebl2, Trdmt1,
Slx1b, Bola2, Aaas, Coq3, Ptger1, Cd2, Cenpv, Zfpl1, Cdca5, Dgat1, Prr5l, Elp1, Abitram, Tnpo3, Tfpt, Prpf31, Polr1f, 1110038F14Rik, Snx1, Ddx17, Wdr11, Polr2j, Snai3, Nt5dc3, Aurkaip1,
Taf10, Cnot10, Sez6l2, Asphd1, Synj2, Dhx16, Zmpste24, Arih2, Lrp8, Klri2, Ints3, Kif2c, Haus6, Gm38510, 1110004F10Rik, Osbpl8, Polr2m, Gpr137, Bad, Gm33989, Dclre1c, Kdm3a, Ddost, Pole4, Agk,
Sec22b, Vps26a, Gbp2, H3f3b, Fam168a, Pnn, Zscan12, Fra10ac1, Smg1, Hyls1, Eif4b, Bcl9l, Pabpc1, Tmem140, Gnb2, Dusp2, Fdft1, Snai1, Ascc3, Commd2, Spag4, Tmpo, Pigo, Mndal
